vacuolar membrane
Homo sapiens, Gene Ontology annotations

The lipid bilayer surrounding the vacuole and separating its contents from the cytoplasm of the cell.

Identifier: GO:0005774
Parent terms: is a bounding membrane of organelle; part of vacuole
Child terms with annotated genes: autophagosome membrane (65); vacuolar proton-transporting V-type ATPase complex (29); PAS complex (3); Ragulator complex (6); lytic vacuole membrane (479); vacuolar HOPS complex (2)
Aspect: cellular component
Further genes annotated only to more specific terms: 507
Evidence codes: EXP inferred from experiment; IBA biological aspect of ancestor; IDA direct assay; IEA electronic annotation; ISS sequence or structural similarity

Genes annotated directly (4):
- YWHAB (tyrosine 3-monooxygenase/tryptophan 5-monooxygenase activation protein beta): located in, EXP PMID:11260479; IEA
- VPS4A (vacuolar protein sorting 4 homolog A): located in, IDA PMID:10637304
- VMP1 (vacuole membrane protein 1): located in, ISS; IEA
- ABCC11 (ATP binding cassette subfamily C member 11): located in, EXP PMID:19383836; IEA

Genes annotated directly: is active in, IBA (9):
- SLC36A4 (solute carrier family 36 member 4)
- VPS41 (VPS41 subunit of HOPS complex)
- NPRL2 (NPR2 like, GATOR1 complex subunit)
- SLC36A1 (solute carrier family 36 member 1)
- SLC36A2 (solute carrier family 36 member 2)
- WDR59 (WD repeat domain 59)
- WDR24 (WD repeat domain 24)
- SLC36A3 (solute carrier family 36 member 3)
- ABCB6 (ATP binding cassette subfamily B member 6 (LAN blood group))

Genes annotated directly: located in, IEA (7):
- LAMTOR2 (late endosomal/lysosomal adaptor, MAPK and MTOR activator 2)
- MTMR2 (myotubularin related protein 2)
- SBF2 (SET binding factor 2)
- SLC12A9 (solute carrier family 12 member 9)
- SLC22A17 (solute carrier family 22 member 17)
- SLC3A1 (solute carrier family 3 member 1)
- TMEM138 (transmembrane protein 138)
